Organism: Rattus norvegicus
Source: Gene Ontology annotations
Aspect: biological process
Evidence codes: IEA electronic annotation; ISO sequence orthology; ISS sequence or structural similarity

Genes annotated directly (3):
- Colec10 (collectin subfamily member 10): involved in, IEA; ISO
- Fcnb (ficolin B): involved in, IEA; ISO
- Pla2g5 (phospholipase A2, group V): involved in, ISS; ISO

Genes annotated directly: involved in, ISO (6):
C3, Colec11, Masp1, Masp2, Mbl2, Myo18a

GO term: positive regulation of opsonization
Any process that activates or increases the frequency, rate or extent of opsonization.
Identifier: GO:1903028
Synonyms: up regulation of opsonization; up-regulation of opsonization; upregulation of opsonization
Parent terms: is a positive regulation of immune effector process; is a positive regulation of phagocytosis; is a regulation of opsonization
Regulates: positively regulates opsonization
